CEBPB
Homo sapiens, Enrichr library Transcription Factor PPIs

Set type: proteins that physically interact with the named protein or belong to its complex

Genes (142):
RUNX2, RELA, RFX1, RPA2, POLR2L, CAMK2D, HDAC9, TAF9, GSK3B, SHPRH, CASP1, RARB, NRF1, TP53, DAXX, SPIB, RFC3, SMARCA4, HLTF, TFCP2, SIN3A, BEND3, MAPK3, SMARCB1, CHRAC1,
SKP1, DDIT3, STAT3, MYC, AR, NR2C2, MAPK14, EP300, ZBTB7A, RPS6KA5, HMGA1, HMGB2, MYB, TRIM28, CEBPG, UBC, CCL3, FOXO1, SMARCC1, EHMT2, PNKP, USF1, EGFR, IRF1, PRKDC,
ABL2, RORA, ESR1, ATF3, SMAD3, ATF4, RPS6KA1, NR3C1, CREB1, DDX49, LIG3, EGR1, MED1, CDK2AP1, BHLHE40, SSBP1, RB1, HNRNPK, NFIC, NCOR1, HDAC1, SRF, RPS6KA3, PRKACA, INO80,
PTGES2, RAD21, KAT2A, TERF2IP, ITGAX, HMGB1, STAT5A, ESRRA, ELK1, NFKB1, ATF7, PAXIP1, CDK1, REL, RNF41, BHLHE41, RHOA, HSF1, ABL1, SP3, PRKCB, CDK2, DEK, SMARCA2, GTF2B,
NAP1L1, MAPK1, ATF2, CREBBP, CARM1, RFXANK, KAT2B, SP1, NCOR2, BAZ1A, NFYC, CAMK2A, HOMER3, CAMK2G, SUMO1, RXRB, CASP8, SPI1, CEBPD, NR2F2, CDK8, TFAP4, JUNB, MED26, STAT6,
ELAVL1, RUNX1, CAMK2B, SMARCA5, POLE3, SUMO2, RBM7, CIITA, MEIS1, MAPK8, PPARG, XRCC1, NOLC1, MED23, CEBPA, SMAD4, MAPK10
